# GTF2IRD1 (GTF2I repeat domain containing 1)

Organism: Homo sapiens
Source: ChEA3, GTEx co-expression library
Content: the 300 genes whose expression follows the factor's most closely across GTEx samples

Co-expressed genes (300):
HECTD1, POLR3E, PCNT, CLIP1, CLIP4, CNKSR1, MKNK2, IP6K3, TACC2, KEAP1, PITX2, AMOTL1, FHIP1A, EYA4, SMTNL2, ECPAS, ABLIM2, PSMD11, PSMD3, UBAC1, NFIC, TMEM201, LRRC47, CHMP1B, PHKA1,
KLHL30, OBSCN, SLC22A5, TRIM63, UTP11, RYR1, TMEM233, LINC01996, LINGO4, ZBTB43, ALPK3, UCP3, KCNJ11, KLHL41, RAD23A, YBX3, NPLOC4, KLHL40, SRP68, USO1, P2RY2, JSRP1, FHL3, KPNA6, FBXO10,
RAPSN, EGLN1, CUL4A, MIOS, EIF4G1, JPH1, BCL2L13, STX17, CLTCL1, SIX4, MAPK12, CACNG1, PYGM, USP13, ITIH6, E2F6, OGFOD1, CKM, RAB12, BEST3, MRLN, STAC3, PSMD7, EIF2B5, GOLGA4,
ABCF1, SLC19A2, MYO18B, KLHL21, PPTC7, CMYA5, MRPS18A, UBE3A, MYOZ1, ASB2, TRIM72, OPTN, ENO3, TEAD4, CYB5R1, CACNG6, RORC, CHRNB1, KIAA1217, TBX1, MACROD1, PDE4D, TNNI2, PLAA, USP54,
MYH14, SLC29A2, MYBPC1, ASB12, PTPN3, PPP1R27, WHAMM, GPR157, PHKG1, CAND2, FOXK2, TNNT1, AMPD3, LBX1, DDX19A, DEPTOR, NAA50, MRPL14, PACSIN3, TTN, AKT1S1, KPNA1, FEM1A, RPUSD4, ANKRD23,
RPAP1, PFKM, GTF3C1, FLII, SYPL2, ACVR2B-AS1, TRDN, PCBD2, UBR3, SPTB, TOM1, MYO18A, SMG1, PRKAR2A, NUDT19, MAFA, PROB1, AIMP2, CEP20, NOL3, PRICKLE3, POPDC3, TNNC2, PYGO1, DDI2,
MYBPC2, C1orf21, RASA4B, NODAL, DCAF6, TRIP10, ADRM1, ADSS1, COQ8A, SLC2A4, UBE2G1, PRKAG3, KCNA7, CUL5, AFG3L2, SAR1B, GNPAT, ASB16, TOX4, NPEPPS, TRIM54, NACA, TMEM161A, TNNT3, STK25,
BIN1, MYOD1, NEB, PGPEP1L, TBX15, IDI2, ADSL, MIR3936HG, THRAP3, ASB8, PSMB5, VEZT, RAI1-AS1, NFE2L1, SIX1, CNBP, MYL11, C19orf47, CFAP61, MYLK2, PSMC6, TMOD4, RPS6KB1, MID2, PPM1L,
SNORD116-12, NXN, RWDD4, NAA25, DENND2C, HJV, NFX1, DUSP13B, NTF4, PRKRA, DHX36, MIR3936, PARD3, ATP2A1, DNAJB6, UBFD1, TIMM44, EPS15L1, LRRC2, MYL1, KLHL38, HDAC4, PITX3, SIX2, TMEM11,
PGM1, RASA4, ANKRD39, DIO2-AS1, RPP14, ART1, CGB7, PSMC1, DVL1, PLCD4, MYPN, MYF6, NEDD4, PERM1, EXOC8, PSMC2, RNF123, PSMD1, P2RX6, CORO6, DUSP29, CAP2, DHX29, TMEM38A, THAP4,
TAF12-DT, DIAPH1, BOD1, STIM1, KPNA4, POPDC1-AS1, CAPN7, SESN1, FYTTD1, PSME4, NOP16, ATP2A1-AS1, TBCE, COPS3, USP38, SLC16A10, KPNA3, KCMF1, ZNF579, DPH2, PRECSIT, MAP2K7, SYNC, SNORA31B, KANSL2,
NAA30, CAV3, MYF5, ABCF2, OSBPL6, USP19, C22orf39, PDAP1, SLC49A4, RPL3L, PDLIM3, CAST, EIF3J, GCFC2, OSBPL11, AP4E1, FEM1B, MPHOSPH10, SH3BGR, CACNA1S, MDH2, FBXO32, PM20D2, NRAP, NOC2L
